Organism: Homo sapiens
Source: Gene Ontology annotations
Aspect: molecular function
Evidence codes: IDA direct assay

Genes annotated directly (2):
- MAF1 (MAF1 negative regulator of RNA polymerase III): enables, IDA PMID:20233713
- MTOR (mechanistic target of rapamycin kinase): enables, IDA PMID:20233713

GO term: RNA polymerase III type 2 promoter sequence-specific DNA binding
Binding to a sequence of DNA that is a part of a type 2 promoter that controls transcription by RNA polymerase III. Type 2 promoters consist of an A box and a B box downstream of the transcription start site within the sequence within the sequence of the mature RNA. Type 2 promoters are found in many tRNA genes as well as in other small RNAs.
Identifier: GO:0001003
Parent terms: is a RNA polymerase III cis-regulatory region sequence-specific DNA binding
